# acne

Organism: Danio rerio
Source: Alliance of Genome Resources disease annotations
Evidence codes: IEA electronic annotation

A sebaceous gland disease characterized by areas of blackheads, whiteheads, pimples, greasy skin, and possibly scarring.

Associated genes (11):
- cat (catalase): marker via orthology, IEA based on CAT (Hsa)
- igf1 (insulin like growth factor 1): implicated via orthology, IEA based on IGF1 (Hsa)
- il17a/f1 (interleukin 17a/f1): marker via orthology, IEA based on IL17A (Hsa)
- il17a/f3 (interleukin 17a/f3): marker via orthology, IEA based on IL17A (Hsa)
- il4r.1 (interleukin 4 receptor, tandem duplicate 1): implicated via orthology, IEA based on IL4R (Hsa)
- tlr2 (toll-like receptor 2): implicated via orthology, IEA based on TLR2 (Hsa) | marker via orthology, IEA based on TLR2 (Hsa)
- tlr4ba (toll-like receptor 4b, duplicate a): implicated via orthology, IEA based on TLR4 (Hsa)
- tnfa (tumor necrosis factor a (TNF superfamily, member 2)): implicated via orthology, IEA based on TNF (Hsa)
- tnfb (tumor necrosis factor b (TNF superfamily, member 2)): implicated via orthology, IEA based on TNF (Hsa)
- tnfrsf1a (tumor necrosis factor receptor superfamily, member 1a): implicated via orthology, IEA based on TNFRSF1A (Hsa)
- tnfrsf1b (tumor necrosis factor receptor superfamily, member 1B): implicated via orthology, IEA based on TNFRSF1B (Hsa)

Further genes annotated to more specific terms (2):
- pstpip1a (proline-serine-threonine phosphatase interacting protein 1a)
- pstpip1b (proline-serine-threonine phosphatase interacting protein 1b)

Identifier: DOID:6543
Synonyms: acne varioliformis; acne vulgaris; frontalis acne
Parent terms: is a Acneiform Eruptions; is a sebaceous gland disease
Child terms with annotated genes: PAPA syndrome (2)
